GO term: photoreactive repair
Species: Saccharomyces cerevisiae S288C
Database: Gene Ontology annotations
Description: The repair of UV-induced T-T, C-T and C-C dimers by directly reversing the damage to restore the original pyrimidines.
Identifier: GO:0000719
Parent terms: is a pyrimidine dimer repair
Aspect: biological process
Evidence codes: TAS traceable author statement

Genes annotated directly (1):
- PHR1 (deoxyribodipyrimidine photo-lyase PHR1): involved in, TAS PMID:10915863
